GO term: interneuron axon guidance
Species: Rattus norvegicus
Database: Gene Ontology annotations
Description: The process in which the migration of an axon growth cone of an interneuron is directed to a specific target site in response to a combination of attractive and repulsive cues. An interneuron is any neuron which is not motor or sensory. Interneurons may also refer to neurons whose axons remain within a particular brain region, as contrasted with projection neurons which have axons projecting to other brain regions.
Identifier: GO:0097376
Parent terms: is a axon guidance
Child terms with annotated genes: spinal cord interneuron axon guidance (2)
Aspect: biological process
Evidence codes: ISO sequence orthology

Genes annotated directly: acts upstream of or within, ISO (7):
Dlx5, Mir200c, Mir200b, Mir9-3, Mir9-2, Mir9-1, Mir200a

Further genes annotated to more specific terms (2):
Lhx9, Evx1
